Organism: Mus musculus
Source: Gene Ontology annotations
Aspect: biological process
Evidence codes: IMP mutant phenotype; ISO sequence orthology

Genes annotated directly (5):
- Nppc (natriuretic peptide type C): acts upstream of or within, IMP PMID:20947764; ISO
- Npr2 (natriuretic peptide receptor 2): acts upstream of or within, IMP PMID:20947764
- Obox4 (oocyte specific homeobox 4): acts upstream of or within, IMP (negatively regulates oocyte maturation) PMID:20154267
- Shb (src homology 2 domain-containing transforming protein B): acts upstream of or within, IMP PMID:20585392
- Wee2 (WEE1 homolog 2 (S. pombe)): involved in, IMP PMID:16169490; IMP PMID:21454751

Further genes annotated to more specific terms (1):
- Grb14 (growth factor receptor bound protein 14)

GO term: negative regulation of oocyte maturation
Any process that stops, prevents or reduces the frequency, rate or extent of oocyte maturation.
Identifier: GO:1900194
Synonyms: down regulation of oocyte maturation; down-regulation of oocyte maturation; downregulation of oocyte maturation
Parent terms: is a regulation of oocyte maturation; is a negative regulation of cell maturation; is a negative regulation of reproductive process
Regulates: negatively regulates oocyte maturation
Child terms with annotated genes: negative regulation of meiotic cell cycle process involved in oocyte maturation (1)
